TRAF3IP2
Homo sapiens, Harmonizome dataset Hub Proteins Protein-Protein Interactions

TRAF3 interacting protein 2. This gene encodes a protein involved in regulating responses to cytokines by members of the Rel/NF-kappaB transcription factor family. These factors play a central role in innate immunity in response to pathogens, inflammatory signals and stress. This gene product interacts with TRAF proteins (tumor necrosis factor receptor-associated factors) and either I-kappaB kinase or MAP kinase to activate either NF-kappaB or Jun kinase. Several alternative transcripts encoding different isoforms have been identified. Another transcript, which does not encode a protein and is transcribed in the opposite orientation, has been identified. Overexpression of this transcript has been shown to reduce expression of at least one of the protein encoding transcripts, suggesting it has a regulatory role in the expression of this gene. [provided by RefSeq, Aug 2009] (NCBI Entrez Gene Database, 10758)

Link: http://www.ncbi.nlm.nih.gov/gene/10758
Set type: hub protein
Association: protein-hub protein associations from aggregated protein-protein interaction data
Measurement: association by data aggregation

Genes (86):
SWI5, CFDP1, INO80C, TRIM24, ACTR8, RCC1, PHB2, TCP1, NPR1, SLC13A4, SEC63, SRCAP, DMAP1, INHCAP, BUB1B, CA6, SUPT5H, CHEK1, MCM7, ABCC8, ENG, MED1, SPC24, VPS72, UPRT,
IL2RG, EPC1, MORF4L1, ARF1, RUVBL1, TADA1, MED6, PTPRJ, TRIM21, SUPT20H, FUT2, CHEK2, CSE1L, MRGBP, TAF12, YAP1, BIN1, SPSB1, PITX2, SUMO1, MYO5A, ACTR6, INO80B, MED4, TAF1,
FPR2, TRAF3IP2, ITC1, TIPRL, POLR2G, SUPT3H, EAF1, SOX9, RAD50, CAP2, RNF20, CCT8, POLR2C, TRRAP, CAP1, YEATS4, ACTL6A, KAT2A, PWP1, CEBPZ, CLCN1, INO80, ACTR5, MRPL51, IBA57,
RUVBL2, EFEMP2, SGF29, MCM5, SSTR2, MEAF6, SIN3A, XPO1, MLC1, TADA3, CCT7
